Organism: Homo sapiens
Source: ChEA3 tissue library, circulatory
Content: genes co-expressed with the factor in samples of this tissue

Co-expressed genes (300):
ZNF768, ZNF205, VPS37D, ESS2, HGS, ZNF837, TPRN, ZNF775, ZNF628, FRS3, RHBDD3, FAM53A, BORCS6, ZNF524, ATG4B, SIRT6, CPTP, ZNHIT2, CHMP6, VPS9D1, TAB1, CBARP, TEPSIN, BORCS8-MEF2B, RGS19,
SOX15, SGTA, SELENOO, SLX9, CTB-50L17.10, ZNF446, SLC9A5, ZNF282, IRF2BP1, NDOR1, REXO4, SPINDOC, ZGLP1, TMEM86B, ZBTB48, NFKBIL1, FAAP100, XAB2, TMEM102, TBKBP1, PAOX, SHARPIN, ADAT3, LRSAM1, DAPK3,
ARMC7, PEX14, PPP1R37, CLPP, MAP3K10, OXLD1, MEN1, ZNF598, CCDC183, TRABD, ABHD8, FBXW9, METTL25B, HYAL3, URAHP, GPS1, DUSP8P5, MED16, PPCDC, ZNF696, AP5Z1, DCAF15, FZR1, NADK, ENKD1,
OVCA2, GFER, ZNF512B, HSF1, CACTIN, JMJD7, INPP5E, PPP1R35, HEXIM2, HSD17B1, C17orf100, RBM42, RNF31, SPHK2, RAPGEFL1, GET4, CEL, CCDC106, PEX10, SAMD10, ARHGAP39, B3GALT6, ZBTB42, MRPL38, PIAS4,
CCDC85B, TRIP6, CLDN15, UBTD1, TMEM115, RAB5C, ELMO3, CYSRT1, C1orf35, WDR24, SNAPC4, PWWP2B, CFAP184, CDC34, ABHD16B, ZFTRAF1, ASMTL, XKR8, EFNA3, GAS2L1, TOP3B, CCDC137, ZBTB45, TMEM161A, SLC45A1,
UCN, MON1A, LRRC14, ZNF581, SNORC, ST3GAL3, TRMT1, TCEA2, MOB2, ANAPC2, HDAC10, CCDC71, ZNF787, GTF2F1, CDC37, MPND, MAP2K2, RNF166, ZNF574, SH3GL1P3, ARRDC1, KAT2A, ZNF865, FSD1, PGAP6,
PCSK4, R3HDM4, POLRMT, GALE, ALOX12, HSD17B1P1, SLC4A11, SPATC1L, BCAT2, C19orf47, STRN4, KPTN, AC112497.1, TMEM240, NUBP2, GLI4, CTXN1, DNASE1L2, TMCC2, RFNG, ASIC3, BAHD1, CARD9, ZNF777, TBC1D22A,
UBE2J2, NEURL4, SPATA20, C11orf91, FIZ1, PRICKLE3, ZNF580, GNB2, GTF2H4, NAT14, TMEM121, MAP7D1, TOR4A, TRADD, TMEM259, MOSPD3, FBF1, NDUFS8, STARD3, MCAT, GORASP1, ALKBH4, SCNN1D, CEP131, RNF208,
MED25, RPUSD1, UBALD1, ZNF319, CSNK1D, ELL3, COPE, BAD, COMTD1, ZNF316, LTB4R2, COASY, PEX11G, TPGS1, DUS1L, GIPC1, TAFAZZIN, DHX34, ANKRD23, PHC1P1, DGKZ, ATG2A, GMIP, CERS1, KCTD13,
DNAAF19, LRRC20, NANOS3, GDF1, PARS2, UCKL1, ASB6, APBB1, MCRIP1, FKBPL, KDM8, KLF16, STUB1, MGAT5B, PGLS, NYAP1, TAF6L, ZFP41, ZDHHC8, TUT1, CMTM1, KIAA2013, THAP7, CAPN10, SLC33A2,
NELFB, PPP6R1, CFAP410, OGFR, SRC, ETNK2, MAPK7, SCRIB, MVB12A, NME3, DDRGK1, TRMT2A, MACROD1, INCA1, FNDC11, PPP1R12C, OGFOD2, MMP25, ZC3H3, PHOSPHO1, MRPL4, MIR1199, RP11-178C3.8, ZDHHC12, RBCK1,
TRIP10, TICAM1, CSNK1G2, RAC3, NAA80, ST6GALNAC4, ORAI1, DXO, CC2D1A, CCDC154, ARL8A, CACNG6, COL11A2, ZDHHC1, AC005077.14, TSC22D4, EMC6, INF2, RITA1, CTA-963H5.5, SHKBP1, ZNF579, SLC66A1, TSNAXIP1, CLCN7

Transcription factor: ZNF653 (zinc finger protein 653)
